Gene list: water channel activity
Species: Homo sapiens
Database: Harmonizome dataset GO Molecular Function Annotations 2025
Description: Transport systems of this type catalyze facilitated diffusion of water (by an energy-independent process) by passage through a transmembrane aqueous pore or channel without evidence for a carrier-mediated mechanism. (Gene Ontology, GO_0015250)
Link: http://amigo.geneontology.org/amigo/term/GO:0015250
Set type: molecular function
Association: gene-molecular function associations from curated gene annotations
Measurement: association by literature curation

Genes (14):
AQP10 AQP11 AQP2 AQP3 AQP4 AQP5 AQP6 AQP7 AQP8 AQP9 DAAM2-AS1 MINDY4 MIPEP PDPN
